Organism: Mus musculus
Source: miEAA, miRWalk GO mature

microRNAs (7):
mmu-miR-124-3p, mmu-miR-17-5p, mmu-miR-223-3p, mmu-miR-24-3p, mmu-miR-26a-5p, mmu-miR-27b-3p, mmu-miR-9-5p

microRNA set: GO0002467 germinal center formation
